Set: peptidyl-tyrosine phosphorylation
Species: Homo sapiens
Database: Harmonizome dataset GO Biological Process Annotations 2023
Description: The phosphorylation of peptidyl-tyrosine to form peptidyl-O4'-phospho-L-tyrosine. (Gene Ontology, GO_0018108)
Link: http://amigo.geneontology.org/amigo/term/GO_0018108
Set type: biological process
Association: gene-biological process associations from curated gene annotations
Measurement: association by literature curation

Genes (68):
ABI2, ABI3, ABL1, ABL2, ALK, BLK, BTK, CLK1, CLK2, CLK4, CSF1R, DDR1, DDR2, DYRK1A, EFEMP1, EGFR, EPHA1, EPHA3, EPHA4, EPHB2, ERBB2, ERBB4, FER, FES, FGFR1,
FGFR2, FGFR3, FGFR4, FGR, FLT1, FLT3, FLT4, FYN, HCK, IFNL4, IGF1R, IL15, IL21, IL4, INSR, JAK1, JAK2, JAK3, KDR, LCK, LEP, LMTK1, LTK, LYN, MAPK3,
NTRK1, PDGFB, PDGFRA, PDGFRB, PIBF1, PKDCC, PRLR, PTK2, PTK2B, PTK6, PTPN6, RELN, SRC, SRMS, SYK, TEK, TTBK1, ZAP70
